Organism: Mus musculus
Source: Mouse Genome Informatics, Mammalian Phenotype annotations of single-gene genotypes

Genes whose perturbation gives this phenotype (2):
- pr (porcine tail): pr/pr
- Fign (fidgetin): Fign<fi>/Fign<fi>

Phenotype: absent subarcuate fossa
missing the irregular depression normally found on the posterior inner surface of the petrous portion of the temporal bone just below its crest and above and lateral to the internal acoustic meatus
Identifier: MP:0030842
Synonyms: absent floccular fossa
Parent terms: is a abnormal subarcuate fossa morphology
